# DNA-binding transcription factor activity

Organism: Sus scrofa
Source: Gene Ontology annotations
Aspect: molecular function
Further genes annotated only to more specific terms: 580
Evidence codes: IBA biological aspect of ancestor; IEA electronic annotation; ISS sequence or structural similarity

A transcription regulator activity that modulates transcription of gene sets via selective and non-covalent binding to a specific double-stranded genomic DNA sequence (sometimes referred to as a motif) within a cis-regulatory region. Regulatory regions include promoters (proximal and distal) and enhancers. Genes are transcriptional units, and include bacterial operons.

Genes annotated directly (3):
- WT1 (WT1 transcription factor): enables, ISS (has input UniProtKB:P08046)
- SOX11 (SRY-box transcription factor 11): enables, ISS; IEA
- SOX4 (SRY-box transcription factor 4): enables, ISS; IEA

Genes annotated directly: enables, IEA (470):
A0A287A0S5 A0A5G2QGE6 A0A8D0PET1 A0A8W4FA44 A0A8W4FCY3 A0A8W4FE31 A0A8W4FFU4 A0A8W4FRC8 AHDC1 AHR ALX1 ALX4 ARNT ARNT2 ASCL1 ASCL2 ATF1 ATF2 ATF3 ATF4 ATF5 ATF6 ATF6B ATF7 BACH1
BACH2 BARX2 BATF BATF2 BATF3 BMAL1 BMAL2 CARF CEBPA CEBPB CEBPD CEBPE CEBPG CFP CLOCK CRAMP1 CREB1 CREB3 CREB3L1 CREB3L2 CREB3L3 CREB3L4 CREB5 CREBL2 CREBRF
CREBZF CREM CRX CSRNP1 CSRNP2 CSRNP3 DACH1 DBP DDIT3 DMBX1 E2F1 E2F2 E2F3 E2F4 E2F5 E2F6 E2F7 E2F8 EBF1 EBF2 EBF3 EBF4 EGR1 EGR3 EHF
ELF1 ELF2 ELF3 ELF4 ELF5 ELK3 ELK4 EOMES EPAS1 ERF ERFL ERG ESR1 ESR2 ESRRA ESRRB ESRRG ETS1 ETS2 ETV1 ETV2 ETV3 ETV4 ETV5 ETV6
ETV7 FEV FLI1 FOS FOSB FOSL1 FOSL2 FOXA1 FOXA2 FOXA3 FOXB1 FOXB2 FOXC1 FOXC2 FOXD1 FOXD2 FOXD3 FOXD4 FOXE1 FOXE3 FOXF1 FOXF2 FOXG1 FOXI1 FOXI2
FOXI3 FOXJ1 FOXJ2 FOXJ3 FOXK1 FOXK2 FOXL1 FOXL3 FOXN1 FOXO3 FOXO4 FOXO6 FOXP1 FOXP2 FOXP3 FOXP4 FOXQ1 FOXR1 FOXR2 FOXS1 GABPA GATA1 GATA2 GATA3 GATA5
GATA6 GCM1 GLI2 GLI3 GRHL1 GRHL2 GRHL3 GSC2 GSX1 GSX2 HELT HES6 HEY1 HEY2 HEYL HIC1 HIF1A HIF3A HINFP HLF HNF1A HNF4A HNF4G HOXA1 HOXA13
HOXA2 HOXA3 HOXA4 HOXA5 HOXA7 HOXB1 HOXB2 HOXB3 HOXB4 HOXB5 HOXB6 HOXB7 HOXB8 HOXC13 HOXC4 HOXC5 HOXC6 HOXC8 HOXD1 HOXD10 HOXD13 HOXD3 HOXD4 HOXD8 INSM1
INSM2 IRF1 IRF2 IRF3 IRF4 IRF5 IRF6 IRF7 IRF8 IRF9 JDP2 JUN JUNB KLF15 KLF16 KLF5 KLF7 LBX1 LEF1 LHX1 LMX1B LOC100516615 LOC100517731 LOC106504154 MAF
MAFA MAFB MAFF MAFG MAFK MEOX1 MEOX2 MESP1 MESP2 MGA MITF MNT MRTFA MSGN1 MTF1 MYC MYCL MYCN MYPOP NANOG NEUROD1 NEUROD2 NEUROG3 NFAT5 NFATC1
NFATC2 NFATC3 NFATC4 NFE2 NFE2L1 NFE2L2 NFE2L3 NFIA NFIB NFIC NFIL3 NFILZ NFIX NFKB1 NFKB2 NFX1 NFXL1 NFYA NFYB NKX2-1 NKX2-2 NKX2-4 NKX2-5 NKX2-6 NKX2-8
NKX3-1 NKX6-2 NOBOX NPAS2 NR1D1 NR1D2 NR1H2 NR1H3 NR1H4 NR1I2 NR1I3 NR2C1 NR2C2 NR2E1 NR2E3 NR2F1 NR2F2 NR2F6 NR3C2 NR4A1 NR4A2 NR4A3 NR5A1 NR5A2 NR6A1
NRF1 NRL OLIG2 ONECUT1 ONECUT2 ONECUT3 OTX1 OTX2 PAX2 PAX4 PAX5 PBX1 PBX2 PBX3 PBX4 PDX1 PGR PITX1 PITX2 PITX3 PLAGL1 PLAGL2 POU1F1 POU2F1 POU2F3
POU3F1 POU3F2 POU3F3 POU3F4 POU4F1 POU4F2 POU4F3 POU5F1 POU6F1 POU6F2 PPARA PPARD PRDM1 PRDM16 PURA PURB RARA RARB RARG RBPJ RBPJL REL RELA RELB RFX1
RFX2 RFX3 RFX4 RFX5 RFX6 RFX7 RFX8 RORA RORB RORC RUNX1 RUNX2 RUNX3 RXRA RXRB RXRG SATB1 SATB2 SIM1 SIM2 SIX2 SIX4 SMAD2 SNAI3 SOHLH2
SOX17 SOX18 SOX21 SOX30 SOX6 SOX7 SOX8 SP1 SPDEF SPI1 SPIB SPIC SPZ1 SREBF1 SREBF2 SRF SRY STAT1 STAT2 STAT4 STAT5A STAT5B STAT6 TAL1 TBR1
TBX1 TBX10 TBX15 TBX18 TBX19 TBX2 TBX20 TBX21 TBX22 TBX3 TBX4 TBX5 TBX6 TBXT TCF12 TCF3 TCF7L2 TCFL5 TEAD1 TEAD2 TEAD3 TEAD4 TEF TFAP2A TFAP2B
TFAP2C TFAP2D TFAP2E TFCP2 TFCP2L1 TFDP1 TFE3 TFEB THRA THRB TLX1 TLX2 TLX3 TP53 TP63 TP73 TRPS1 TWIST1 UBP1 USF2 VAX1 XBP1 ZBTB14 ZBTB17 ZBTB7A
ZBTB7B ZEB1 ZEB2 ZGPAT ZHX1 ZHX3 ZKSCAN2 ZNF133 ZNF174 ZNF202 ZNF219 ZNF24 ZNF341 ZNF35 ZNF367 ZNF410 ZNF628 ZNF630 ZNF835 ZSCAN10

Genes annotated directly: enables, IBA (66):
A0A5G2QFV9, A0A5G2QTF7, A0A5G2R286, A0A5G2R9I0, A0A5G2RF71, A0A8D1RWB4, A0A8W4F838, A0A8W4F9T2, A0A8W4FAQ8, A0A8W4FN54, BCL11A, CDX4, E4F1, F1SCP6, GFI1, GFI1B, GPBP1, GPBP1L1, GTF2I, HOXA9, HOXB9, HOXC9, IKZF1, IKZF3, IKZF4,
IKZF5, LOC100511379, LOC100514469, LOC100520903, LOC100620532, LOC100624329, LOC100737823, LOC102160361, LOC110261311, MNX1, PKNOX1, PKNOX2, POGZ, ZBTB24, ZFP64, ZNF142, ZNF2, ZNF215, ZNF227, ZNF260, ZNF296, ZNF304, ZNF358, ZNF366, ZNF467,
ZNF470, ZNF507, ZNF544, ZNF554, ZNF567, ZNF581, ZNF583, ZNF584, ZNF652, ZNF704, ZNF71, ZNF783, ZNF821, ZNF829, ZNF865, ZUP1

Genes annotated directly: enables, IEA; IBA (45):
A0A287ACV2, A0A287BG79, A0A287BI96, A0A287BSZ5, A0A5G2QA61, A0A5G2QBJ8, A0A5G2QDM0, A0A5G2QH96, A0A5G2QIC6, A0A5G2QK82, A0A5G2QLC4, A0A5G2QRU4, A0A5G2QTQ5, A0A5G2QUA8, A0A5G2QX31, A0A5G2QZ84, A0A5G2R0N0, A0A5G2R2K6, A0A5G2R591, A0A5G2RCB7, A0A5G2RE51, A0A5G2REV4, A0A8W4FAS3, A0A8W4FGS2, A0A8W4FHF0,
A0A8W4FQR6, ATOH8, F1RQ46, FOXM1, FOXN2, FOXN3, FOXN4, HSF1, HSF2, HSF4, HSF5, LOC110257872, LOC110257873, LOC110257891, LOC110257895, LOC110257904, LOC110257906, LOC110257907, LOC110258874, MYRFL

Genes annotated directly: enables, IBA; IEA (11):
- ZNF639 (zinc finger protein 639)
- PRDM10 (PR/SET domain 10)
- ZNF148 (zinc finger protein 148)
- ZNF281 (zinc finger protein 281)
- CDX1 (caudal type homeobox 1)
- HOXD9 (homeobox D9)
- THAP1 (THAP domain containing 1)
- CDX2 (caudal type homeobox 2)
- SLC2A4RG (SLC2A4 regulator)
- GTF2IRD1 (GTF2I repeat domain containing 1)
- IKZF2 (IKAROS family zinc finger 2)

Genes annotated directly: enables, IEA; ISS (13):
HNF1B, PPARG, SOX10, NR3C1, MYOD1, STAT3, SOX9, MYOG, FOXO1, FOXL2, EGR2, AR, POU2F2

Genes annotated directly: contributes to, IEA | enables, IEA (4):
- FOXH1 (forkhead box H1)
- GATA4 (GATA binding protein 4)
- SMAD4 (SMAD family member 4)
- VDR (vitamin D receptor)

Genes annotated directly: enables, ISS (4):
- KLF17 (KLF transcription factor 17)
- F1RTW1
- SMAD3 (SMAD family member 3)
- MEF2C (myocyte enhancer factor 2C)

Identifier: GO:0003700
Synonyms: DNA binding transcription factor activity; gene-specific transcription factor activity; sequence-specific DNA binding transcription factor activity
Parent terms: is a transcription regulator activity
Child terms with annotated genes: DNA-binding transcription factor activity, RNA polymerase II-specific (1046); DNA-binding transcription activator activity (364); DNA-binding transcription repressor activity (243); ligand-modulated transcription factor activity (58)
